# EP4 subtype prostaglandin E2 receptor binding (GO:0031867)

Organism: Homo sapiens
Source: miEAA, GO Annotations indirect mature

microRNAs (225):
hsa-miR-6780b-5p hsa-miR-93-5p hsa-miR-4279 hsa-miR-6831-5p hsa-miR-1265 hsa-miR-3689a-3p hsa-miR-4710 hsa-miR-548t-3p hsa-miR-6165 hsa-miR-5708 hsa-miR-3160-3p hsa-miR-4633-3p hsa-miR-6730-3p hsa-miR-3136-5p hsa-miR-3689c hsa-miR-4439 hsa-miR-5581-3p hsa-miR-544b hsa-miR-650 hsa-miR-4740-3p hsa-miR-651-5p hsa-miR-3714 hsa-miR-6779-5p hsa-miR-1200 hsa-miR-6731-5p
hsa-miR-3176 hsa-miR-520a-3p hsa-miR-660-3p hsa-miR-6846-5p hsa-miR-493-3p hsa-miR-6086 hsa-miR-4475 hsa-miR-6787-3p hsa-miR-452-3p hsa-miR-3927-3p hsa-miR-3689b-3p hsa-miR-302a-3p hsa-miR-6791-5p hsa-miR-3922-3p hsa-miR-5692a hsa-miR-3960 hsa-miR-5196-5p hsa-miR-657 hsa-miR-3196 hsa-miR-339-5p hsa-miR-4514 hsa-miR-302d-3p hsa-miR-6796-5p hsa-miR-3612 hsa-miR-17-3p
hsa-miR-3973 hsa-miR-643 hsa-miR-134-5p hsa-miR-3674 hsa-miR-6857-3p hsa-miR-6510-5p hsa-miR-6511a-5p hsa-miR-129-5p hsa-miR-4467 hsa-miR-6816-5p hsa-miR-4697-5p hsa-miR-8085 hsa-miR-541-3p hsa-miR-6832-5p hsa-miR-1910-3p hsa-miR-888-3p hsa-miR-373-3p hsa-miR-548at-3p hsa-miR-4519 hsa-miR-4292 hsa-miR-365a-5p hsa-miR-3190-5p hsa-miR-4732-5p hsa-miR-4308 hsa-miR-6757-5p
hsa-miR-384 hsa-miR-423-3p hsa-miR-4728-5p hsa-miR-8077 hsa-miR-6785-5p hsa-miR-665 hsa-miR-411-3p hsa-miR-6791-3p hsa-miR-6799-5p hsa-miR-4524a-3p hsa-miR-4288 hsa-miR-3175 hsa-miR-1976 hsa-miR-1273h-5p hsa-miR-548aa hsa-miR-548as-3p hsa-miR-4638-5p hsa-miR-6778-3p hsa-miR-6516-5p hsa-miR-2276-3p hsa-miR-4634 hsa-miR-4435 hsa-miR-149-3p hsa-miR-4768-3p hsa-miR-1827
hsa-miR-4291 hsa-miR-1324 hsa-miR-3120-5p hsa-miR-484 hsa-miR-3178 hsa-miR-6865-3p hsa-miR-6132 hsa-miR-7106-5p hsa-miR-6804-5p hsa-miR-379-3p hsa-miR-372-3p hsa-miR-520b-3p hsa-miR-4421 hsa-miR-302e hsa-miR-6848-5p hsa-miR-6769a-5p hsa-miR-4323 hsa-miR-4695-3p hsa-miR-4722-3p hsa-miR-365b-5p hsa-miR-431-5p hsa-miR-4488 hsa-miR-4747-5p hsa-miR-4764-5p hsa-miR-302b-3p
hsa-miR-3151-5p hsa-miR-4271 hsa-miR-4324 hsa-miR-1237-5p hsa-miR-6742-5p hsa-miR-649 hsa-miR-455-3p hsa-miR-558 hsa-miR-6855-3p hsa-miR-9500 hsa-miR-605-3p hsa-miR-4725-5p hsa-miR-2467-3p hsa-miR-760 hsa-miR-3135b hsa-miR-4692 hsa-miR-6081 hsa-miR-4524b-3p hsa-miR-4668-5p hsa-miR-520h hsa-miR-3613-3p hsa-miR-2110 hsa-miR-6720-5p hsa-miR-6512-3p hsa-miR-6873-5p
hsa-miR-4682 hsa-miR-4424 hsa-miR-17-5p hsa-miR-3158-5p hsa-miR-4725-3p hsa-miR-654-5p hsa-miR-548ay-3p hsa-miR-1285-5p hsa-miR-4293 hsa-miR-106a-5p hsa-miR-491-5p hsa-miR-3665 hsa-miR-526b-3p hsa-miR-20b-5p hsa-miR-380-3p hsa-miR-3180-3p hsa-miR-1184 hsa-miR-6780a-5p hsa-miR-3126-3p hsa-miR-20a-5p hsa-miR-194-5p hsa-miR-6871-5p hsa-miR-10a-5p hsa-miR-5088-3p hsa-miR-6769b-5p
hsa-miR-520g-3p hsa-miR-30b-3p hsa-miR-346 hsa-miR-4645-5p hsa-miR-520c-3p hsa-miR-6747-3p hsa-miR-377-5p hsa-miR-520d-3p hsa-miR-10b-5p hsa-miR-4472 hsa-miR-6849-3p hsa-miR-4513 hsa-miR-519d-3p hsa-miR-4487 hsa-miR-4722-5p hsa-miR-4451 hsa-miR-509-3p hsa-miR-548ap-3p hsa-miR-4447 hsa-miR-299-3p hsa-miR-6883-5p hsa-miR-1292-3p hsa-miR-4456 hsa-miR-3166 hsa-miR-8072
hsa-miR-4673 hsa-miR-6727-3p hsa-miR-504-5p hsa-miR-6836-5p hsa-miR-92a-2-5p hsa-miR-3199 hsa-miR-302c-3p hsa-miR-7854-3p hsa-miR-1205 hsa-miR-5190 hsa-miR-5699-3p hsa-miR-6500-5p hsa-miR-6829-3p hsa-miR-106b-5p hsa-miR-8052 hsa-miR-3685 hsa-miR-4495 hsa-miR-3118 hsa-miR-219a-2-3p hsa-miR-520e-3p hsa-miR-632 hsa-miR-581 hsa-miR-1287-5p hsa-miR-922 hsa-miR-3180
